Gene set: postcentral gyrus, right, inferior lateral aspect of gyrus
Species: Homo sapiens
Database: Harmonizome dataset Allen Brain Atlas Adult Human Brain Tissue Gene Expression Profiles
Set type: tissue
Association: gene-tissue associations by differential expression of gene across tissues
Measurement: gene expression by microarray

High expression (108):
GGA3, ZFYVE9, RUBCN, TAF13, OR1N2, TMEM170B, CMTR1, RGP1, OR2M5, TPRXL, AKAP11, ATP5MC2, PPP4R2, BMS1P12, LINC00470, FEM1B, REXO4, ZBTB4, LINC00663, PP12613, GSPT1, EML6, DMRT3, GOPC, ADNP2,
ZNF780B, HS6ST1, ZNF575, VPS37C, CACNG8, NNT, GLT1D1, CHMP4B, BRI3BP, RNF121, POMK, LCE5A, IPO5, ZC3H7B, DNAJC11, LOC646719, SCAMP5, TYW2, FRG1BP, LOC645181, RFPL3S, FAM168A, SLC25A52, HOOK3, FBXO11,
SPINK2, RNF6, MARCHF6, RPTOR, TMOD2, GPR153, LRRC14, HAPSTR1, DDI2, VSTM2A, DLST, WDR55, ASPDH, TTLL11, STX1B, CEP57L1, WNT7A, IP6K1, ZNF425, XPO7, FTCD, OTUD5, ACACA, FBXL17, PBX2,
STK16, BCL2L2, SLC30A4, PEX5, BRD3, RAB6B, CCDC9, MAST4, POLR3A, TMX3, UBAP2L, AQP9, PHTF2, KIAA0513, SH3BP5L, UBQLN4, WNK4, BTBD1, WASL, TNPO2, C16orf46, ATP2B2, INCENP, PRRT3, QTMAN,
METTL21A, ZBTB21, CYTH3, DEFA5, GJB5, EHD2, SLITRK3, IPO7

Low expression (335):
LCK, MLLT1, GATA6, OR1D2, RAB33B, NPM1, SNHG7, CFAP298, USP53, OR6N1, CHMP4C, PATL2, SLC16A4, DCLRE1B, MAGEC1, HDHD3, SSR4P1, SWSAP1, SRBD1, OMD, HDAC2, KRTAP5-4, TRIM64EP, HLA-L, TBC1D20,
PDE6D, BET1, OR1F2P, FUCA1, HLA-DQA1, KAAG1, PIP, IGSF6, SPG21, METTL17, ME2, PROX2, PHF1, GPX2, TFG, FRA10AC1, RNF207, SPPL2C, COPZ1, TCAM1P, OR2T1, FANCE, GIMAP6, MS4A4A, IKZF1,
VAMP8, LINC00442, SCNN1G, WEE2-AS1, TP53TG3, TMBIM4, LGALS12, IRF6, CLIC1, CASP2, TMC4, MYL12A, CYTL1, PRIM2, PLAT, HIBADH, OR8G2P, LINC02381, B4GALT7, GABARAP, CKS1B, HLA-B, TP53INP1, F10, RASGRP4,
IL20RB, TOGARAM2, MFNG, CFAP97, ERG28, ZNF548, GORASP1, TMEM150A, DOLK, UGT1A9, OR2A9P, FSD2, MIXL1, SELENOS, NOD1, XPNPEP3, CLCA1, CIDEB, LOC100128288, ANKRD40CL, TRIM16, LILRB2, DEFB123, TTC4, CYP2D7,
PLIN1, RNF32, ATRAID, FLJ38576, CDC25A, TRMT112, MGC70870, AIM2, NAP1L4, PRPSAP2, TMEM69, OR13A1, PKN1, COX6B2, EPHA8, LAIR1, TEX9, RPS27L, B4GALT1, SMIM20, HFM1, PEAR1, OR6C65, ITGAM, OR6N2,
CASP4, CCL15, FOLR2, SLC3A2, BTF3, PPP1R18, ATP2A3, PATE3, RBM38, GIMAP5, NME4, MRPL45P2, ZCCHC7, PRELID3B, RNASEH2A, CHST9, SNRNP48, PXDC1, CALCR, CREB3L4, SPINK6, OR2AG2, IDH1, IL37, PRPF4,
GPR148, KLRB1, SRSF3, OSTC, HEBP1, RCE1, AQP6, RASL12, VEPH1, SMC4, IGF2BP1, PRMT3, DHRS4L1, HRC, BARX2, GAFA1, CEACAM1, CASP1, UGT2B28, CD40, IGFL3, RBM3, CTTN, FAM194C, RWDD4,
TMEM41A, RPL6, TMEM80, SIRPD, TYR, RCL1, STT3A, KPLCE, PPP4C, MAPKAPK2, WBP1L, STRADB, ACBD3, MRPL32, TEKT4, LEKR1, SLC22A5, IRF5, HYAL2, SLC24A5, TMEM88, TGFB1I1, TMEM209, NAT9, TBATA,
HLA-DPA1, LOC391722, C11orf42, RRN3, CD151, NSUN7, COXFA4L2, LOC283588, SRSF6, STX11, HLA-DQB2, TREX2, GADD45G, DRAM1, GTPBP3, MAS1L, OR8U9, SPATA9, OSBPL11, RXFP4, ASB9, SBDSP1, CRNN, SLC71A2, ASIP,
ABCC6, DCDC2B, KRTAP10-1, HTR6, HLA-DRB1, SLC2A1, HLA-K, IL3RA, HLA-DOA, SPRR2C, PAK2, TMEM230, SEC14L4, CNBP, OLFML1, ODR4, TCN1, KRTAP10-3, SPMIP5, GJA8, PTH1R, ELP4, CENPM, LMAN2, CST6,
ORC3, TMEM179B, SFPQ, AZI2, C1orf94, TIPIN, DICER1, UBE2L6, OR13C5, RPL19, HSD17B7, HNRNPF, TPRA1, SCML1, PREB, ALG8, ZNF185, GAPDHS, MBD3L3, PDCD4, RETNLB, DUT, RNASE2CP, CHIA, ST7-AS1,
NUDT6, HSPA6, SCGB1D1, ZC3H12A, KIAA0087, DPH5, OR4D2, OTOP2, FBXO15, DEFB124, ATF6B, MPHOSPH10, C9orf43, E2F5, OR8B12, CCL2, PSG7, IL17A, DCAF13P3, LATS2, CTBP1, HLA-DOB, SLC34A1, ANKRD18A, TMEM214,
CPA3, PARD6G, RPP38, TCL6, IFNE, YIPF6, EEF1B2, DNAJC12, PYCARD, HAND1, DIRC1, CDIPTOSP, PI15, CNPPD1, CD19, HLA-C, ZFP28, PKN3, CEP170, LMF2, OTP, TEX46, ETV2, GBA3, HLA-DRA,
SNORD14E, CYB561A3, ZBED10P, IFIT5, IPO4, RPLP1, HLA-J, TMCO4, WDR77, RPA1
